# BL5254 (TAF3)

Organism: Homo sapiens
Source: Harmonizome dataset NURSA Protein Complexes
Set type: protein complex
Association: protein-protein complex associations by identification of protein in complex recovered using IP-MS
Measurement: protein complex by immuno-precipitation followed by mass spectrometry

Genes (120):
- YWHAG (tyrosine 3-monooxygenase/tryptophan 5-monooxygenase activation protein gamma)
- DBT (dihydrolipoamide branched chain transacylase E2)
- RPL12 (ribosomal protein L12)
- H2BC13 (H2B clustered histone 13)
- RPS14 (ribosomal protein S14)
- STOML3 (stomatin like 3)
- LGALS7B (galectin 7B)
- TAF2 (TATA-box binding protein associated factor 2)
- GTF2I (general transcription factor IIi)
- RACGAP1 (Rac GTPase activating protein 1)
- RPS13 (ribosomal protein S13)
- TUBB (tubulin beta class I)
- HSPA1A (heat shock protein family A (Hsp70) member 1A)
- NUCLEOLIN (nucleolin multifunctional protein)
- UBQLN1 (ubiquilin 1)
- RPL13 (ribosomal protein L13)
- EXOSC3 (exosome component 3)
- GTF2A2 (general transcription factor IIA subunit 2)
- H2AC12 (H2A clustered histone 12)
- ACTB (actin beta)
- HNRNPU (heterogeneous nuclear ribonucleoprotein U)
- RFC2 (replication factor C subunit 2)
- SMC1A (structural maintenance of chromosomes 1A)
- ABCA7 (ATP binding cassette subfamily A member 7)
- RPLP0 (ribosomal protein lateral stalk subunit P0)
- NOP2 (NOP2 nucleolar protein)
- RPL14 (ribosomal protein L14)
- DCST1 (DC-STAMP domain containing 1)
- RPL8 (ribosomal protein L8)
- RPL31 (ribosomal protein L31)
- RUVBL2 (RuvB like AAA ATPase 2)
- HSPB1 (heat shock protein family B (small) member 1)
- DDX5 (DEAD-box helicase 5)
- UBC (ubiquitin C)
- RPS4X (ribosomal protein S4 X-linked)
- RPS8 (ribosomal protein S8)
- TOP2B (DNA topoisomerase II beta)
- RUVBL1 (RuvB like AAA ATPase 1)
- PRPF19 (pre-mRNA processing factor 19)
- TAF4 (TATA-box binding protein associated factor 4)
- TAF9 (TATA-box binding protein associated factor 9)
- RPL7A (ribosomal protein L7a)
- DDX21 (DExD-box helicase 21)
- HNRNPK (heterogeneous nuclear ribonucleoprotein K)
- EXOSC10 (exosome component 10)
- PRKDC (protein kinase, DNA-activated, catalytic subunit)
- H3C13 (H3 clustered histone 13)
- MYL12B (myosin light chain 12B)
- OFD1 (OFD1 centriole and centriolar satellite protein)
- HSPA5 (heat shock protein family A (Hsp70) member 5)
- CLCF1 (cardiotrophin like cytokine factor 1)
- TUBB4B (tubulin beta 4B class IVb)
- RPL7 (ribosomal protein L7)
- RPS18 (ribosomal protein S18)
- EBNA1BP2 (EBNA1 binding protein 2)
- CDHR5 (cadherin related family member 5)
- RPL18 (ribosomal protein L18)
- MYH9 (myosin heavy chain 9)
- NAT10 (N-acetyltransferase 10)
- MYL6 (myosin light chain 6)
- TAF1 (TATA-box binding protein associated factor 1)
- TAF10 (TATA-box binding protein associated factor 10)
- ARHGEF10 (Rho guanine nucleotide exchange factor 10)
- SRRM2 (serine/arginine repetitive matrix 2)
- KIF23 (kinesin family member 23)
- CDC5L (cell division cycle 5 like)
- TMPO (thymopoietin)
- SHROOM3 (shroom family member 3)
- AHNAK (AHNAK nucleoprotein)
- RPS3A (ribosomal protein S3A)
- MKI67 (marker of proliferation Ki-67)
- TRMT44 (tRNA methyltransferase 44 homolog)
- DSP (desmoplakin)
- SMC3 (structural maintenance of chromosomes 3)
- FLNA (filamin A)
- TAF12 (TATA-box binding protein associated factor 12)
- RAD21 (RAD21 cohesin complex component)
- HP1BP3 (heterochromatin protein 1 binding protein 3)
- IPO5 (importin 5)
- TARDBP (TAR DNA binding protein)
- RPL4 (ribosomal protein L4)
- RFC4 (replication factor C subunit 4)
- TOP2A (DNA topoisomerase II alpha)
- LMNA (lamin A/C)
- HSPA8 (heat shock protein family A (Hsp70) member 8)
- RPS3 (ribosomal protein S3)
- CBR1 (carbonyl reductase 1)
- TAF5 (TATA-box binding protein associated factor 5)
- NPM1 (nucleophosmin 1)
- SHCBP1 (SHC binding and spindle associated 1)
- SEPSECS (Sep (O-phosphoserine) tRNA:Sec (selenocysteine) tRNA synthase)
- RFC5 (replication factor C subunit 5)
- DEFB127 (defensin beta 127)
- REXO4 (RNA exonuclease 4)
- LOC652119
- TAF9B (TATA-box binding protein associated factor 9b)
- TAF4B (TATA-box binding protein associated factor 4b)
- TAF7 (TATA-box binding protein associated factor 7)
- RPLP2 (ribosomal protein lateral stalk subunit P2)
- RPS16 (ribosomal protein S16)
- MATR3 (matrin 3)
- TAF3 (TATA-box binding protein associated factor 3)
- EEF1A1 (eukaryotic translation elongation factor 1 alpha 1)
- PTBP3 (polypyrimidine tract binding protein 3)
- DCD (dermcidin)
- LMO7 (LIM domain 7)
- YWHAE (tyrosine 3-monooxygenase/tryptophan 5-monooxygenase activation protein epsilon)
- RPS2 (ribosomal protein S2)
- TAF6 (TATA-box binding protein associated factor 6)
- UNC13B (unc-13 homolog B)
- PBRM1 (polybromo 1)
- PCMT1 (protein-L-isoaspartate (D-aspartate) O-methyltransferase)
- NUMA1 (nuclear mitotic apparatus protein 1)
- SLTM (SAFB like transcription modulator)
- TAF11 (TATA-box binding protein associated factor 11)
- H4C1 (H4 clustered histone 1)
- TAF8 (TATA-box binding protein associated factor 8)
- ERFE (erythroferrone)
- PRKAR2A (protein kinase cAMP-dependent type II regulatory subunit alpha)
- TUBA1C (tubulin alpha 1c)
